Organism: Homo sapiens
Source: ChEA3 tissue library, adipose
Content: genes co-expressed with the factor in samples of this tissue

Co-expressed genes (299):
ZNF507, PARP11, MANSC1, MITD1, CSPG4P12, RALGPS1, RAD51D, SYT2, GCNT2, ZNF438, TMC2, ZNF721, RBSN, ZNF432, PCDH19, SANBR, STK3, ZNF234, RP11-226E21.4, DNAAF10, CNTRL, SOS2, NPIPA7, MED23, CRLF3,
ZNF8, SPATA31C1, NLRP12, PM20D2, CCDC146, LRIG2, TERF1, WFDC11, ICE2, TLR4, NR3C2, ARHGAP11B, RBMS2, SPDYE6, AHI1, NBPF12, SLC35D4, BRD7, ESYT3, DISC1, CTSV, ZNF28, ZBTB25, ZNF391, ZNF14,
CHD7, ZNF445, RSF1, RAG1, DIAPH2, CLK3, RP11-69H7.2, MAP7D3, ANKRD44, CRTC3, BSN, NR2C2, RFX7, TMC1, NXF3, MRRF, CALM2P2, LIMD1, R3HCC1L, UIMC1, KCTD6, BLOC1S5, RBBP4P1, MYSM1, SPEF2,
TOX4P1, KRT8P15, MOV10L1, SHLD2P2, CDC73, RP11-608O8.2, TTC13, AC004980.7, CTC-329H14.1, RP11-288G3.3, GLRX3P2, RP5-837J1.1, ENPP7P9, AC012512.1, RP11-134E15.2, ABHD17AP4, CATSPERH, SH3D19, ZNF551, CCDC90B, NFX1, FAM86B3P, SPIDR, CGAS, RP11-490H24.5,
ZNF813, RSU1P1, UBE2Q2P16, OTOGL, TMEM130, UBE2HP1, BAZ2B, GOLGA8R, ZSCAN30, TRAPPC2, RP11-212P7.1, CEP295, RP11-889L3.1, SCAF4, ZNF431, MRPS31P5, LAT, EPHA1, DNAJB5P1, ZFC3H1, TCERG1, CAPS2, SP6, PHF3, POGZ,
DDHD1, GOLGB1, ZNF845, DUSP28, TCAP, SEMA6A, USP15, GRK4, SPAG17, ZNF521, PHAF1, ZNF280D, ODF2L, C2orf68, ZNF788P, PDS5B, WDR35, ANKRD42, NSD3, NSUN4, RP11-331G2.6, SIRPB2, CFLAR, FER, SAMD8,
PHLPP2, DDI2, CREBRF, ZFP14, TRMT10B, ZNF226, PCM1, ZNF519, DGCR5, TSSK6, SMC5, PCF11, LMBR1, ANKRD36B, NSRP1, MPHOSPH8, ZNF677, CST7, RP11-411B6.6, NCOA6, EFHC1, RBM25, FAM47E, TCEANC2, ZNF202,
ABCC9, WHAMMP3, MROH8, RSRC2, MDM4, SUPT16HP1, RBM28, AMIGO1, SNHG33, UBN2, ZNF587, ZNF493, NEU3, EPB41L4A, CEP112, MLLT10, GPALPP1, SRRD, PDZK1IP1, GID4, SCAND2P, FIGN, NEDD4L, TRIP11, NHSL2,
GABPB2, SOX5, ATF7IP, GOLGA4, ZNF347, GALR1, RP11-468E2.2, INTS6L, FZD3, TRPC1, ZNF675, ZNF470, ZNF667, TYW5, CCDC30, L3MBTL3, GUSBP1, ZFHX4, ZNF585B, NCBP3, LARP4B, STXBP3, BPTF, PRDM2, GK5,
CEP126, FAM204A, ZNF248, ZC3H6, USF3, MRTFB, KAT6B, CELF2, GPN2, HYKK, TPR, RORA, ATOSA, HOXA3, ORC4, ARID4A, ATP7A, RPAIN, RAC1P2, SSBP2, VTI1A, DNAJC18, B4GALNT2, NKTR, CYP4V2,
MPV17L, ZXDC, TLR3, RUNX1T1, FGF13, ZNF264, ZNF292, ELK4, CEP68, DGKE, ZNF528, NHSL1, EYS, ZNF208, EPS15, ZNF7, FAM241A, OGA, FAM13B, AFF1, VIRMA, ZBTB37, KANSL1L, SEPTIN7P2, RWDD2A,
KMT2A, ZNF33A, CCDC125, AK9, RINT1, CWF19L2, SMARCA2, LUC7L, ITSN1, ZNF549, MYCBP2, CCDC186, XRN1, ALPK1, SLFN12L, ZNF654, SCAI, AKR1B15, FAM13A, TENM1, CEP95, PER3, COQ7, PHACTR4

Transcription factor: ZNF585A (zinc finger protein 585A)
